# Ligand-dependent caspase activation

Organism: Rattus norvegicus
Source: Reactome, Enrichment Map gene sets
Note: members projected from human orthologs

Genes (15):
Ripk1, Fadd, Casp8, Cd14, Tlr4, Faslg, Cflar, Fas, Traf2, Ticam2, Tradd, Ly96, Tnfsf10, Ticam1, Tnfrsf10b

Identifier: R-RNO-140534.1
